GSK1323434A
Homo sapiens, Probes & Drugs

Targets (21):
- CDKL5 (cyclin dependent kinase like 5): inhibitor; biochemical pActivity 5.76
- ROCK2 (Rho associated coiled-coil containing protein kinase 2): inhibitor; biochemical pActivity 6.44
- MTOR (mechanistic target of rapamycin kinase): inhibitor; biochemical pActivity 6.18
- MAP3K4 (mitogen-activated protein kinase kinase kinase 4): inhibitor; biochemical pActivity 5.71
- COQ8A (coenzyme Q8A): inhibitor; biochemical pActivity 5.77
- PRKCD (protein kinase C delta): inhibitor; biochemical pActivity 5.63
- AKT2 (AKT serine/threonine kinase 2): inhibitor; biochemical pActivity 5.64
- CIT (citron rho-interacting serine/threonine kinase): inhibitor; biochemical pActivity 6.46
- CSNK1E (casein kinase 1 epsilon): inhibitor; biochemical pActivity 5.85
- CSNK1A1 (casein kinase 1 alpha 1): inhibitor; biochemical pActivity 5.79
- TESK1 (testis associated actin remodelling kinase 1): inhibitor; biochemical pActivity 5.87
- GAK (cyclin G associated kinase): inhibitor; biochemical pActivity 5.94
- ROCK1 (Rho associated coiled-coil containing protein kinase 1): inhibitor; biochemical pActivity 6.45
- CDK13 (cyclin dependent kinase 13): inhibitor; biochemical pActivity 5.66
- PIK3CA (phosphatidylinositol-4,5-bisphosphate 3-kinase catalytic subunit alpha): inhibitor; biochemical pActivity 6.79
- AKT1 (AKT serine/threonine kinase 1): biochemical pActivity 7.2
- CSNK1D (casein kinase 1 delta): inhibitor; biochemical pActivity 5.99
- CDC42BPG (CDC42 binding protein kinase gamma): inhibitor; biochemical pActivity 5.87
- MAP3K12 (mitogen-activated protein kinase kinase kinase 12): inhibitor; biochemical pActivity 5.8
- ACVR2B (activin A receptor type 2B): inhibitor; biochemical pActivity 5.76
- CDC42BPB (CDC42 binding protein kinase beta): inhibitor; biochemical pActivity 5.75
